RCOR2 (REST corepressor 2)
Homo sapiens, TransmiR v3, ChIP-seq

Level 1: binding at a predicted promoter (15):
- hsa-mir-12136
- hsa-mir-26b
- hsa-mir-33b
- hsa-mir-3680-1
- hsa-mir-4437
- hsa-mir-4726
- hsa-mir-4734
- hsa-mir-4793
- hsa-mir-5093
- hsa-mir-548s
- hsa-mir-6513
- hsa-mir-6772
- hsa-mir-6775
- hsa-mir-6777
- hsa-mir-7-3

Level 2: binding at a promoter supported by high-throughput data (3):
hsa-mir-1303, hsa-mir-4485, hsa-mir-4744
